# Eye Abnormalities

Organism: Homo sapiens
Source: Rat Genome Database disease ontology annotations
Evidence codes: EXP inferred from experiment; IAGP association of genotype and phenotype

Congenital absence of or defects in structures of the eye; may also be hereditary.

Genes annotated directly (73):
- ABCA4 (ATP binding cassette subfamily A member 4): IAGP from ClinVar PMID:10958761; IAGP from ClinVar PMID:10958763; IAGP from ClinVar PMID:11017087; 2 more
- AIPL1 (AIP like 1 HSP90 co-chaperone): IAGP from ClinVar PMID:25741868
- ALMS1 (ALMS1 centrosome and basal body associated protein): IAGP from ClinVar PMID:25741868
- APAF1 (apoptotic peptidase activating factor 1): EXP from CTD PMID:9753320
- APC (APC regulator of Wnt signaling pathway): EXP from CTD PMID:16938888
- ARL6 (ARF like GTPase 6): IAGP from ClinVar PMID:15258860
- ATP6AP1 (ATPase H+ transporting accessory protein 1): IAGP from ClinVar PMID:28492532
- BMPR1A (bone morphogenetic protein receptor type 1A): EXP from CTD PMID:15804571
- BMPR1B (bone morphogenetic protein receptor type 1B): EXP from CTD PMID:15804571
- CACNA1A (calcium voltage-gated channel subunit alpha1 A): IAGP from ClinVar PMID:25741868
- CACNA1C (calcium voltage-gated channel subunit alpha1 C): IAGP from ClinVar PMID:23861362
- CACNA1F (calcium voltage-gated channel subunit alpha1 F): IAGP from ClinVar; IAGP from ClinVar PMID:25741868
- CAMK2A (calcium/calmodulin dependent protein kinase II alpha): IAGP from ClinVar PMID:28135719; IAGP from ClinVar PMID:29100089
- CAMK2B (calcium/calmodulin dependent protein kinase II beta): IAGP from ClinVar PMID:25741868; IAGP from ClinVar PMID:28492532; IAGP from ClinVar PMID:29100089
- CBS (cystathionine beta-synthase): IAGP from ClinVar PMID:10363126
- CDH2 (cadherin 2): IAGP from ClinVar PMID:25741868
- CDH23 (cadherin related 23): IAGP from ClinVar PMID:18429043
- CNGA3 (cyclic nucleotide gated channel subunit alpha 3): IAGP from ClinVar PMID:14757870
- COL17A1 (collagen type XVII alpha 1 chain): IAGP from ClinVar PMID:25741868
- COL4A1 (collagen type IV alpha 1 chain): EXP from CTD PMID:20385946
- COL5A2 (collagen type V alpha 2 chain): IAGP PMID:16431952
- CPAMD8 (C3 and PZP like alpha-2-macroglobulin domain containing 8): IAGP from ClinVar PMID:25741868
- CRB1 (crumbs cell polarity complex component 1): IAGP from ClinVar PMID:25741868
- CRPPA (CDP-L-ribitol pyrophosphorylase A): EXP from CTD PMID:22522421
- CYP1B1 (cytochrome P450 family 1 subfamily B member 1): IAGP from ClinVar PMID:10655546; IAGP from ClinVar PMID:25741868
- DIAPH1 (diaphanous related formin 1): IAGP from ClinVar PMID:28492532
- EP300 (EP300 lysine acetyltransferase): IAGP from ClinVar; IAGP from ClinVar PMID:28492532
- EYS (EGF-like photoreceptor maintenance factor): IAGP from ClinVar PMID:16199547
- FOXC1 (forkhead box C1): IAGP from ClinVar PMID:14506133
- FREM1 (FRAS1 related extracellular matrix 1): EXP from CTD PMID:23221805
- FYCO1 (FYVE and coiled-coil domain autophagy adaptor 1): IAGP from ClinVar PMID:21636066
- GJB2 (gap junction protein beta 2): IAGP from ClinVar PMID:25741868
- IFT122 (intraflagellar transport 122): EXP from CTD PMID:20493458
- JAG1 (jagged canonical Notch ligand 1): EXP from CTD PMID:12022040
- KMT2A (lysine methyltransferase 2A): IAGP from ClinVar PMID:28492532
- LRAT (lecithin retinol acyltransferase): IAGP from ClinVar PMID:25741868
- LRP4 (LDL receptor related protein 4): IAGP from ClinVar PMID:25741868
- MCUB (mitochondrial calcium uniporter dominant negative subunit beta): IAGP from ClinVar PMID:25741868
- MYOC (myocilin): IAGP from ClinVar PMID:11004290
- NDST1 (N-deacetylase and N-sulfotransferase 1): EXP from CTD PMID:16020517
- NDUFA12 (NADH:ubiquinone oxidoreductase subunit A12): IAGP from ClinVar PMID:21617257
- OCRL (OCRL inositol polyphosphate-5-phosphatase): IAGP from ClinVar PMID:25741868
- PAX6 (paired box 6): IAGP PMID:10441571; IAGP PMID:12721955
- PCGF2 (polycomb group ring finger 2): IAGP from ClinVar PMID:25533962
- PDE6C (phosphodiesterase 6C): IAGP from ClinVar PMID:25741868
- PEX6 (peroxisomal biogenesis factor 6): IAGP from ClinVar PMID:15542397
- PTPN11 (protein tyrosine phosphatase non-receptor type 11): IAGP from ClinVar PMID:11992261; IAGP from ClinVar PMID:25741868
- RAX (retina and anterior neural fold homeobox): EXP from CTD PMID:27941970
- RPE65 (retinoid isomerohydrolase RPE65): IAGP from ClinVar PMID:15024725
- RPGRIP1 (RPGR interacting protein 1): IAGP from ClinVar PMID:24123792
- SH3PXD2B (SH3 and PX domains 2B): EXP from CTD PMID:19669234
- SHH (sonic hedgehog signaling molecule): EXP from CTD PMID:24973920
- SLC13A5 (solute carrier family 13 member 5): IAGP from ClinVar PMID:25741868
- SLC25A46 (solute carrier family 25 member 46): IAGP from ClinVar PMID:25741868
- SLC38A8 (solute carrier family 38 member 8): IAGP from ClinVar PMID:25741868
- SMARCA4 (SWI/SNF related BAF chromatin remodeling complex subunit ATPase 4): IAGP from ClinVar PMID:10601012
- SNAP25 (synaptosome associated protein 25): IAGP from ClinVar PMID:25741868
- SOX2 (SRY-box transcription factor 2): IAGP PMID:19471311; IAGP PMID:19921648
- SPTAN1 (spectrin alpha, non-erythrocytic 1): IAGP from ClinVar PMID:28492532
- SURF1 (SURF1 cytochrome c oxidase assembly factor): IAGP from ClinVar; IAGP from ClinVar PMID:10443880
- TFAP2A (transcription factor AP-2 alpha): EXP from CTD PMID:19685247
- TGFB2 (transforming growth factor beta 2): EXP from CTD PMID:9217007
- TGFBR2 (transforming growth factor beta receptor 2): EXP from CTD PMID:16885183
- TMEM67 (transmembrane protein 67): IAGP from ClinVar PMID:19574260; IAGP from ClinVar PMID:20232449
- TRPM6 (transient receptor potential cation channel subfamily M member 6): IAGP from ClinVar PMID:32581362
- TRPV4 (transient receptor potential cation channel subfamily V member 4): IAGP from ClinVar PMID:28492532
- TSC2 (TSC complex subunit 2): IAGP from ClinVar PMID:25741868
- TUBB3 (tubulin beta 3 class III): IAGP from ClinVar PMID:18414213
- TYR (tyrosinase): IAGP from ClinVar PMID:16098056
- UBE3A (ubiquitin protein ligase E3A): IAGP from ClinVar PMID:25212744
- USH2A (usherin): IAGP from ClinVar PMID:25741868
- VARS2 (valyl-tRNA synthetase 2, mitochondrial): IAGP from ClinVar PMID:25741868
- VSX1 (visual system homeobox 1): EXP from CTD PMID:15051220

Genes annotated directly: IAGP from ClinVar (10):
- GNAT2 (G protein subunit alpha transducin 2)
- SETD5 (SET domain containing 5)
- SMC1A (structural maintenance of chromosomes 1A)
- NYX (nyctalopin)
- RP2 (RP2 activator of ARL3 GTPase)
- GAB1 (GRB2 associated binding protein 1)
- RBP4 (retinol binding protein 4)
- AHI1 (Abelson helper integration site 1)
- DYNC1H1 (dynein cytoplasmic 1 heavy chain 1)
- FGD1 (FYVE, RhoGEF and PH domain containing 1)

Further genes annotated to more specific terms (295):
ABCB6, ACTA1, ACTB, ACTG1, ADAMTS14, ADAMTS17, ADAMTS18, ADAMTSL4, AFF4, ALDH1A3, ALDH7A1, ALX1, ANKRD11, ARHGAP29, ARHGAP35, ARHGAP6, ARHGEF12, ARID1B, ARL13B, ARMC9, ARPC4, ASH1L, ASPH, ATOH7, B3GLCT,
B9D1, B9D2, BCKDK, BCLAF1, BCOR, BFSP1, BMP4, BORCS6, BRAF, BRPF1, C12orf57, C1QTNF5, C2CD3, CAPN15, CAPRIN2, CAPSL, CC2D2A, CDC45, CDH11, CDH5, CDK13, CDK5RAP2, CDKN2A, CDON, CENPF,
CEP290, CEP41, CHAMP1, CHD4, CHD7, CHRNB2, CHST5, CHUK, CLCN4, COL11A2, COL3A1, COLEC11, COX7B, CPLANE1, CREBBP, CRYBA1, CTC1, CTCF, CTDP1, CTNNB1, CYP4V2, DAB1, DACT1, DAGLA, DICER1,
DISP1, DYRK1A, EFNB1, ELP4, EPHB2, ERCC6, EXOSC9, EYA1, FADD, FANCD2, FAT1, FAT4, FBN1, FGF8, FLNA, FLT1, FOXE3, FOXL2, FRAS1, FREM2, FRMD5, FTO, FUS, FZD4, FZD5,
GCLC, GDF3, GDF6, GJA1, GJA8, GLI2, GLI3, GLIS3, GNB5, GRIP1, HCCS, HDAC6, HEATR6, HHAT, HMGB3, HMGN2, HMX1, HNRNPU, HSPG2, HUWE1, IFT140, IFT172, IGBP1, IL1RAPL1, INPP5E,
IRF6, ITPR1, KAT6B, KATNIP, KDR, KIF11, KIF1A, KIF21A, KMT2D, KRAS, LAMB1, LAMB2, LOC126863212, LOC130059718, LOC130061271, LONP1, LRP2, LRP5, LRRC8C, LSM10, LTBP2, MAB21L2, MAGEL2, MASP1, MAU2,
MAZ, MED12, MED13L, MED23, MED25, MFRP, MICALL2, MID1, MIP, MIR204, MITF, MKS1, MMACHC, MMP1, MPC1, MTSS2, MYH10, MYO18B, MYRF, NAA10, NARS2, NDP, NDUFB11, NF2, NHEJ1,
NHS, NIPBL, NMNAT1, NOTCH1, NOTCH2, NPHP1, NR6A1, NRP1, OCA2, ODAD1, OFD1, OGT, OTX2, P4HB, PAK3, PARP6, PAX2, PCLO, PDE6D, PDIA6, PIEZO2, PIGL, PITRM1, PITX2, PITX3,
PORCN, PPP2R1A, PPP2R5C, PPP2R5D, PRDM5, PRPF8, PRR12, PRSS23, PRSS56, PTCH1, PTEN, PUF60, PXDN, RAB3GAP1, RAB3GAP2, RALBP1, RARB, RARG, RBSN, RERE, RIPK4, RLIG1, RPGRIP1L, RPL10L, RYR1,
SALL2, SALL4, SATB2, SCARF2, SCN4A, SCNN1B, SEC24D, SEMA3E, SETD1A, SHANK3, SHOC2, SIN3B, SIX6, SLBP, SLC16A12, SLC19A2, SMAD4, SMAD6, SMARCA2, SMCHD1, SMG9, SMO, SMOC1, SOS1, SOX11,
SOX6, SPECC1L, SRD5A3, STAG2, STAU2, STRA6, TBCE, TBX1, TCF4, TCTN1, TCTN2, TENM3, TLCD3A, TLK2, TMEM208, TMEM216, TMEM237, TMEM98, TMSB4X, TNS2, TP63, TRAF7, TRIM44, TRPM3, TSC1,
TSPAN12, TTC21B, TWIST2, UBE3B, VAX1, VRK1, VSX2, WAC, WDR37, WDR45, WDR81, WNT7B, WT1, YAP1, ZBTB18, ZDBF2, ZNF407, ZNF408, ZNF469, ZXDA

Identifier: DOID:9008296
Synonyms: ABNORMALITY OF THE EYE; eye abnormality; OCULAR ANOMALIES
Parent terms: is a eye disease; is a Congenital Abnormalities
Child terms with annotated genes: exudative vitreoretinopathy (12); popliteal pterygium syndrome (3); persistent hyperplastic primary vitreous (10); oculodentodigital dysplasia (2); Cole-Carpenter syndrome (2); oculoauricular syndrome (2); ablepharon macrostomia syndrome (1); 3MC syndrome 1 (2); anterior segment dysgenesis (33); Duane-radial ray syndrome (1); Pierson syndrome (3); foveal hypoplasia 2 (1); congenital myelofibrosis with anemia, neutropenia, developmental delay, and ocular abnormalities (1); DeSanto-Shinawi syndrome (1); neurodevelopmental disorder with eye movement abnormalities and ataxia (1); intellectual developmental disorder with ocular anomalies and distinctive facial features (1); ankyloblepharon-ectodermal defects-cleft lip/palate syndrome (1); Stromme syndrome (1); Joubert syndrome 1 (34); Joubert Syndrome 2 (1); Joubert syndrome 9 (4); CODAS syndrome (1); oblique facial clefting 1 (1); cryptophthalmia (17); blepharophimosis (26); microphthalmia (116); hydrophthalmos (7); coloboma (92); aniridia (8); Axenfeld-Rieger syndrome (10); De Hauwere syndrome (2); Craniofacial Anomalies and Anterior Segment Dysgenesis Syndrome (1); Microcornea, Myopic Chorioretinal Atrophy, and Telecanthus (1); Kapur-Toriello Syndrome (1); Congenital Nephrotic Syndrome with or without Ocular Abnormalities (3); OCULOGASTROINTESTINAL NEURODEVELOPMENTAL SYNDROME (1); Anophthalmia (16); SHORT STATURE, IMPAIRED INTELLECTUAL DEVELOPMENT, MICROCEPHALY, HYPOTONIA, AND OCULAR ANOMALIES (1); PHACE Association (1); NEURODEVELOPMENTAL DISORDER WITH INTENTION TREMOR, PYRAMIDAL SIGNS, DYSPRAXIA, AND OCULAR ANOMALIES (1); Ectopia Lentis (8); Neurodevelopmental Disorder with or without Anomalies of the Brain, Eye, or Heart (1); Basel-Vanagaite-Smirin-Yosef syndrome (1); Developmental Delay, Language Impairment, and Ocular Abnormalities (1); Brittle Cornea Syndrome (3); Retinal Dysplasia (4); TIMES Syndrome (1); Neuroocular syndrome (2)
